nuclear stress granule
Xenopus laevis, Gene Ontology annotations

A dense aggregation in the nucleus composed of proteins and RNAs that appear when the cell is under stress.

Identifier: GO:0097165
Parent terms: is a nuclear ribonucleoprotein granule
Aspect: cellular component
Evidence codes: IEA electronic annotation; ISS sequence or structural similarity

Genes annotated directly (4):
- dhx9.L (DEAH-box helicase 9 L homeolog): located in, ISS
- tia1.L (TIA1 cytotoxic granule-associated RNA binding protein L homeolog): located in, IEA
- sumo1.L (small ubiquitin like modifier 1 L homeolog): located in, ISS
- sympk.S (symplekin scaffold protein S homeolog): located in, ISS
